# negative regulation of timing of anagen

Organism: Macaca mulatta
Source: Gene Ontology annotations
Aspect: biological process
Evidence codes: IEA electronic annotation

Any process that stops, prevents, or reduces the frequency, rate or extent of timing of anagen, the growth phase of the hair cycle.

Genes annotated directly (1):
- FERMT1 (FERM domain containing kindlin 1): involved in, IEA

Identifier: GO:0051886
Parent terms: is a negative regulation of hair follicle maturation; is a regulation of timing of anagen
Regulates: negatively regulates anagen
